Organism: Drosophila melanogaster
Source: Alliance of Genome Resources curated wild-type expression

Genes expressed here (14):
- ap (apterous): (larval stage, in situ reporter) PMID:1349545; (larval stage, transcript expression) PMID:1349545
- Gr32a (Gustatory receptor 32a): (adult stage, in situ reporter) PMID:24849350
- Gr33a (Gustatory receptor 33a): (adult stage, in situ reporter) PMID:24849350
- Gr39a (Gustatory receptor 39a): (adult stage, in situ reporter) PMID:24849350
- Gr58c (Gustatory receptor 58c): (adult stage, in situ reporter) PMID:24849350
- Gr5a (Gustatory receptor 5a): (adult stage, in situ reporter) PMID:24849350
- Gr61a (Gustatory receptor 61a): (adult stage, in situ reporter) PMID:24849350
- Gr64c (Gustatory receptor 64c): (adult stage, in situ reporter) PMID:24849350
- Gr64e (Gustatory receptor 64e): (adult stage, in situ reporter) PMID:24849350
- Gr64f (Gustatory receptor 64f): (adult stage, in situ reporter) PMID:24849350
- Gr89a (Gustatory receptor 89a): (adult stage, in situ reporter) PMID:24849350
- Ir47a (Ionotropic receptor 47a): (adult stage, in situ reporter) PMID:25123314
- Ir56b (Ionotropic receptor 56b): (adult stage, in situ reporter) PMID:25123314
- Ir76b (Ionotropic receptor 76b): (adult stage, in situ reporter) PMID:28099851

Structure: metathoracic tarsal segment 4
Fourth tarsal segment of the metathoracic leg. Proximally it articulates with the tarsal segment 3, and distally with the fifth tarsal segment.
Identifier: FBbt:00004717
Synonyms: T3 tarsal segment 4
Parent terms: is a tarsal segment 4; is a metathoracic tarsal segment
